RPLP2
Homo sapiens, Enrichr library huMAP

Set type: proteins that physically interact with the named protein or belong to its complex
Resource: http://proteincomplexes.org/

Genes (17):
- RPL21 (ribosomal protein L21)
- RPS15A (ribosomal protein S15a)
- HNRNPC (heterogeneous nuclear ribonucleoprotein C)
- TUFM (Tu translation elongation factor, mitochondrial)
- RPL3 (ribosomal protein L3)
- HSP90AB1 (heat shock protein 90 alpha family class B member 1)
- RPL30 (ribosomal protein L30)
- RPS3 (ribosomal protein S3)
- G3BP1 (G3BP stress granule assembly factor 1)
- RPL27A (ribosomal protein L27a)
- RPS5 (ribosomal protein S5)
- RPL39 (ribosomal protein L39)
- RPS8 (ribosomal protein S8)
- RPS20 (ribosomal protein S20)
- RPL11 (ribosomal protein L11)
- RPS9 (ribosomal protein S9)
- RPS27 (ribosomal protein S27)
